Organism: Homo sapiens
Source: miEAA, miRTarBase mature

microRNAs (1):
- hsa-miR-335-5p

microRNA set: ABHD12B
